# CA2

Organism: Caenorhabditis elegans
Source: Alliance of Genome Resources curated wild-type expression

Male specific cell, not reconstructed

Genes expressed here (3):
- ida-1 (Receptor-type tyrosine-protein phosphatase-like ida-1): (Nematoda Life Stage, in situ reporter) PMID:11086294
- unc-17 (Vesicular acetylcholine transporter unc-17): (Nematoda Life Stage, in situ reporter) PMID:26705699
- cho-1 (High-affinity choline transporter 1): (Nematoda Life Stage, in situ reporter) PMID:26705699

Identifier: WBbt:0003808
Parent terms: is a serotonergic neuron; is a CA neuron
